Organism: Caenorhabditis elegans
Source: Gene Ontology annotations
Aspect: biological process
Evidence codes: IDA direct assay; IEA electronic annotation

Genes annotated directly (1):
- dcs-1 (5'-(N(7)-methyl 5'-triphosphoguanosine)-;m7GpppX diphosphatase): involved in, IDA PMID:26049109; IEA

Further genes annotated to more specific terms (7):
dcap-1, dcap-2, edc-3, edc-4, lsm-1, ntl-4, patr-1

GO term: mRNA methylguanosine-cap decapping
Cleavage of the 5'-methylguanosine-cap of an mRNA. The methylguanosine-cap is present at the 5'-end of eukaryotic mRNAs. Decapping inactivates translation initiation and promotes 5'-to-3' decay of mRNA.
Identifier: GO:0110156
Parent terms: is a mRNA metabolic process; is a RNA decapping
Child terms with annotated genes: deadenylation-dependent decapping of nuclear-transcribed mRNA (4); deadenylation-independent decapping of nuclear-transcribed mRNA (4)
